early endosome to late endosome transport
Canis lupus familiaris, Gene Ontology annotations

The directed movement of substances, in membrane-bounded vesicles, from the early sorting endosomes to the late sorting endosomes.

Identifier: GO:0045022
Parent terms: is a vesicle-mediated transport between endosomal compartments
Aspect: biological process
Evidence codes: IBA biological aspect of ancestor; IEA electronic annotation; IMP mutant phenotype

Genes annotated directly (2):
- WDR91 (WD repeat domain 91): involved in, IEA; IBA
- RAB7A (RAB7A, member RAS oncogene family): involved in, IMP PMID:8522602

Genes annotated directly: involved in, IBA; IEA (4):
ANKRD27, PTPN23, RILP, SNX16

Genes annotated directly: involved in, IEA (13):
HOOK2, AKTIP, HOOK1, BECN1, PXK, STX8, HOOK3, PIK3R4, LMTK2, RAB5A, FHIP1B, WDR81, ATG14
